Organism: Mus musculus
Source: Mouse Genome Informatics, Mammalian Phenotype annotations of single-gene genotypes

Genes whose perturbation gives this phenotype (86):
- Fgf9 (fibroblast growth factor 9): Fgf9<tm1Zgwg>/Fgf9<tm1Zgwg> PMID:28169396
- Col1a1 (collagen, type I, alpha 1): Col1a1<Mov13>/Col1a1<Mov13> PMID:8130375
- Gli2 (GLI-Kruppel family member GLI2): Gli2<tm1Alj>/Gli2<tm1Alj> PMID:9006072
- Pappa (pregnancy-associated plasma protein A): Pappa<tm1Cac>/Pappa<tm1Cac> PMID:14973274
- Ryr1 (ryanodine receptor 1, skeletal muscle): Ryr1<tm1.1Dhm>/Ryr1<tm1.1Dhm> PMID:18003898
- Bmpr2 (bone morphogenetic protein receptor type 2): Bmpr2<tm1Kml>/Bmpr2<tm1Kml> PMID:12441304
- Phf20 (PHD finger protein 20): Phf20<Gt(XN131)Byg>/Phf20<Gt(XN131)Byg> PMID:22072714
- Twsg1 (twisted gastrulation BMP signaling modulator 1): Twsg1<tm1.1Mboc>/Twsg1<tm1.1Mboc> PMID:15013800
- Smpd3 (sphingomyelin phosphodiesterase 3, neutral): Smpd3<tm1Wst>/Smpd3<tm1Wst> PMID:15764706; Smpd3<fro>/Smpd3<fro> PMID:8456819
- fh (fetal hematoma): fh/fh PMID:405279
- Foxc1 (forkhead box C1): Foxc1<ch>/Foxc1<ch>
- Nfix (nuclear factor I/X): Nfix<tm1Aes>/Nfix<tm1Aes> PMID:17353270
- Mia3 (MIA SH3 domain ER export factor 3): Mia3<tm1Lex>/Mia3<tm1Lex> PMID:21606205
- Usp1 (ubiquitin specific peptidase 1): Usp1<tm1d(KOMP)Wtsi>/Usp1<tm1d(KOMP)Wtsi> PMID:21925315
- Dusp6 (dual specificity phosphatase 6): Dusp6<tm1Sms>/Dusp6<tm1Sms> PMID:17164422
- Prdm5 (PR domain containing 5): Prdm5<Gt(AV0702)Wtsi>/Prdm5<Gt(AV0702)Wtsi> PMID:22589746
- Itgb1bp1 (integrin beta 1 binding protein 1): Itgb1bp1<tm1Ref>/Itgb1bp1<tm1Ref> PMID:17567669
- Dhrs3 (dehydrogenase/reductase 3): Dhrs3<tm1Lex>/Dhrs3<tm1Lex> PMID:24005908
- Igf2 (insulin-like growth factor 2): Igf2<tm1Rob>/Igf2<+> PMID:8402901; Igf2<tm1Snha>/Igf2<+> PMID:21148188
- Mmp14 (matrix metallopeptidase 14 (membrane-inserted)): Mmp14<tm1Hbh>/Mmp14<tm1Hbh> PMID:10520996
- Slc34a1 (solute carrier family 34 (sodium phosphate), member 1): Slc34a1<tm1Hten>/Slc34a1<tm1Hten> PMID:9560283
- Pds5b (PDS5 cohesin associated factor B): Pds5b<tm1Jmi>/Pds5b<tm1Jmi> PMID:17652350
- Irf6 (interferon regulatory factor 6): Irf6<Gt(OST398253)Lex>/Irf6<Gt(OST398253)Lex> PMID:17041601
- Tab1 (TGF-beta activated kinase 1/MAP3K7 binding protein 1): Tab1<tm1Geny>/Tab1<tm1Geny> PMID:12464436
- Lrp5 (low density lipoprotein receptor-related protein 5): Lrp5<tm1Kry>/Lrp5<tm1Kry> PMID:11956231; Lrp5<tm1Kry>/Lrp5<+> PMID:11956231
- Hoxd13 (homeobox D13): Hoxd13<tm1Ddu>/Hoxd13<tm1Ddu> PMID:8106170
- Ror2 (receptor tyrosine kinase-like orphan receptor 2): Ror2<tm1Ymi>/Ror2<tm1Ymi> PMID:14745966
- Suco (SUN domain containing ossification factor): Suco<Gt(KST050)Byg>/Suco<Gt(KST050)Byg> PMID:20440000
- Mirc1: Mirc1<tm1.1Aven>/Mirc1<tm1.1Aven> PMID:26029871; Mirc1<tm1.2Tyj>/Mirc1<tm1.2Tyj> PMID:26029871; Mirc1<tm4.1Aven>/Mirc1<tm4.1Aven> PMID:26029871; 1 more
- Pkdcc (protein kinase domain containing, cytoplasmic): Pkdcc<tm1.1Mask>/Pkdcc<tm1.1Mask> PMID:19465597
- Pax8 (paired box 8): Pax8<tm1Pgr>/Pax8<tm1Pgr> PMID:17932107
- Evc (EvC ciliary complex subunit 1): Evc<tm1Jago>/Evc<tm1Jago> PMID:17660199
- Dmp1 (dentin matrix protein 1): Dmp1<tm1.1Mis>/Dmp1<tm1.1Mis> PMID:18257058; Dmp1<tm1Mis>/Dmp1<tm1Mis> PMID:18257058; Dmp1<tm1Mis>/Dmp1<tm1.1Mis> PMID:18257058; 1 more
- Prrx1 (paired related homeobox 1): Prrx1<tm1Tex>/Prrx1<tm1Tex> PMID:7758948
- Casr (calcium-sensing receptor): Casr<tm1Ces>/Casr<tm1Ces> PMID:11517179
- Cdkn1c (cyclin dependent kinase inhibitor 1C): Cdkn1c<tm1Kat>/Cdkn1c<+> PMID:19276117
- Gja1 (gap junction protein, alpha 1): Gja1<M1Jrt>/Gja1<+> PMID:16155213; Gja1<tm1Kdr>/Gja1<tm1Kdr> PMID:11076975
- Rpl29 (ribosomal protein L29): Rpl29<tm1Udel>/Rpl29<tm1Udel> PMID:17195189
- Chuk (conserved helix-loop-helix ubiquitous kinase): Chuk<tm1Mka>/Chuk<tm1Mka> PMID:10195896
- Tmco1 (transmembrane and coiled-coil domains 1): Tmco1<em1Smoc>/Tmco1<em1Smoc> PMID:27212239
- Wnt5a (WNT family member 5A): Wnt5a<tm1Amc>/Wnt5a<tm1Amc> PMID:10021340
- Flnb (filamin, beta): Flnb<tm1Vshn>/Flnb<tm1Vshn> PMID:17510210
- Fgfr2 (fibroblast growth factor receptor 2): Fgfr2<tm3.1Lni>/Fgfr2<tm3.1Lni> PMID:12135917
- Lrp6 (low density lipoprotein receptor-related protein 6): Lrp6<Cd>/Lrp6<Cd>; Lrp6<rs>/Lrp6<rs> PMID:15469977
- Zfhx4 (zinc finger homeodomain 4): Zfhx4<tm1.1Rnis>/Zfhx4<tm1.1Rnis> PMID:34732852
- Gdf5 (growth differentiation factor 5): Gdf5<bp-J>/Gdf5<+> PMID:10631182
- Dlx5 (distal-less homeobox 5): Dlx5<tm1Levi>/Dlx5<tm1Levi> PMID:10433909
- Casp3 (caspase 3): Casp3<tm1Flv>/Casp3<tm1Flv> PMID:15599395
- Ndst1 (N-deacetylase/N-sulfotransferase (heparan glucosaminyl) 1): Ndst1<tm1.1Grob>/Ndst1<tm1.1Grob> PMID:16020517
- Runx3 (runt related transcription factor 3): Runx3<tm1Yg>/Runx3<tm1Yg> PMID:25605327
- Prlr (prolactin receptor): Prlr<tm1Cnp>/Prlr<tm1Cnp> PMID:9886812
- Cilk1 (ciliogenesis associated kinase 1): Cilk1<tm1a(KOMP)Mbp>/Cilk1<tm1a(KOMP)Mbp> PMID:24853502
- Utf1 (undifferentiated embryonic cell transcription factor 1): Utf1<tm1Okud>/Utf1<tm1Okud> PMID:23874519
- Tent5a (terminal nucleotidyltransferase 5A): Tent5a<m1Mhda>/Tent5a<m1Mhda> PMID:26803617
- Fuz (fuzzy planar cell polarity protein): Fuz<Gt(OSTGST001398)Lex>/Fuz<Gt(OSTGST001398)Lex> PMID:21935430
- Mmp9 (matrix metallopeptidase 9): Mmp9<tm1Tvu>/Mmp9<tm1Tvu> PMID:9590175
- Aff3 (AF4/FMR2 family, member 3): Aff3<em1Andg>/Aff3<em1Andg> PMID:33961779
- Pole3 (polymerase (DNA directed), epsilon 3 (p17 subunit)): Pole3<tm1(KOMP)Vlcg>/Pole3<tm1(KOMP)Vlcg> PMID:32553171
- Cbfb (core binding factor beta): Cbfb<tm2Ppl>/Cbfb<tm2Ppl> PMID:12434156
- Plk2 (polo like kinase 2): Plk2<tm1Rle>/Plk2<tm1Rle> PMID:12972611
- Erf (Ets2 repressor factor): Erf<tm1Gmav>/Erf<tm2Gmav> PMID:23354439; Erf<tm2Gmav>/Erf<tm2.1Gmav> PMID:23354439
- Hspg2 (perlecan (heparan sulfate proteoglycan 2)): Hspg2<tm1Nid>/Hspg2<tm1Nid> PMID:10545953; Hspg2<tm1Rdgr>/Hspg2<tm1Rdgr> PMID:17213231
- Tshr (thyroid stimulating hormone receptor): Tshr<hyt>/Tshr<hyt> PMID:17932107
- Runx2 (runt related transcription factor 2): Runx2<tm1Ldq>/Runx2<tm1Ldq> PMID:15007057; Runx2<tm1Hkiy>/Runx2<tm1Hkiy> PMID:25244033
- Hells (helicase, lymphoid specific): Hells<tm1Rarc>/Hells<tm1Rarc> PMID:15105378
- Fgf18 (fibroblast growth factor 18): Fgf18<tm1Sjt>/Fgf18<tm1Sjt> PMID:11937494; Fgf18<tm1Dor>/Fgf18<tm1Dor> PMID:11937493
- P3h1 (prolyl 3-hydroxylase 1): P3h1<tm1Dgen>/P3h1<tm1Dgen> PMID:20363744
- Fgfr3 (fibroblast growth factor receptor 3): Fgfr3<tm1.1Iwa>/Fgfr3<+> PMID:11406607; Fgfr3<tm3.1Cxd>/Fgfr3<tm3.1Cxd> PMID:10587515; Fgfr3<tm1.1Aomw>/Fgfr3<tm1.1Aomw> PMID:19086028; 3 more
- Nipbl (NIPBL cohesin loading factor): Nipbl<tm1.2Hpt>/Nipbl<+> PMID:24700590
- Mir140 (microRNA 140): Mir140<em1Tkob>/Mir140<em1Tkob> PMID:30804514; Mir140<em1Tkob>/Mir140<+> PMID:30804514
- Gsk3b (glycogen synthase kinase 3 beta): Gsk3b<tm1Grc>/Gsk3b<tm1Grc> PMID:17293880; Gsk3b<tm1Grc>/Gsk3b<tm1Jrw> PMID:17293880; Gsk3b<tm1Jrw>/Gsk3b<tm1Jrw> PMID:17293880
- Npr3 (natriuretic peptide receptor 3): Npr3<tm1Unc>/Npr3<tm1Unc> PMID:10377427
- Bmp7 (bone morphogenetic protein 7): Bmp7<Tg(BCL2)114Cro>/Bmp7<Tg(BCL2)114Cro> PMID:9013703
- En1 (engrailed 1): En1<tm1Alj>/En1<tm1Alj> PMID:7925010
- Megf8 (multiple EGF-like-domains 8): Megf8<tm1.1Ddg>/Megf8<tm1.1Ddg> PMID:24052814; Megf8<Gt(G037A09)Wrst>/Megf8<Gt(G037A09)Wrst> PMID:24052814
- Mgat2 (mannoside acetylglucosaminyltransferase 2): Mgat2<tm1.1Jxm>/Mgat2<tm1.1Jxm> PMID:11805078
- Mmp13 (matrix metallopeptidase 13): Mmp13<tm1Smk>/Mmp13<tm1Smk> PMID:15563592
- Lnpk (lunapark, ER junction formation factor): Lnpk<Ul>/Lnpk<Ul> PMID:8978061
- Sp3 (trans-acting transcription factor 3): Sp3<tm1Sus>/Sp3<tm1Sus> PMID:11472836
- Csgalnact1 (chondroitin sulfate N-acetylgalactosaminyltransferase 1): Csgalnact1<tm1.1Migar>/Csgalnact1<tm1.1Migar> PMID:30459452
- Igf1 (insulin-like growth factor 1): Igf1<tm1Arge>/Igf1<tm1Arge> PMID:8402901; Igf1<tm1Arge>/Igf1<tm1Arge> PMID:12591604
- Igf1r (insulin-like growth factor I receptor): Igf1r<tm1Arge>/Igf1r<tm1Arge> PMID:8402901
- Gskip (GSK3B interacting protein): Gskip<tm1.2Ekn>/Gskip<tm1.2Ekn> PMID:26582204
- Crebbp (CREB binding protein): Crebbp<Gt(U-San)112Imeg>/Crebbp<+> PMID:9949198; Crebbp<tm1Sis>/Crebbp<+> PMID:9294190
- Lmnb1 (lamin B1): Lmnb1<Gt(XA130)Byg>/Lmnb1<Gt(XA130)Byg> PMID:15232008
- Pex7 (peroxisomal biogenesis factor 7): Pex7<tm1Nbra>/Pex7<tm1Nbra> PMID:20060764

Further genes annotated to more specific terms (43):
- Alkbh1 (alkB homolog 1, histone H2A dioxygenase)
- Amer1 (APC membrane recruitment 1)
- Arb2a (ARB2 cotranscriptional regulator A)
- Asap1 (ArfGAP with SH3 domain, ankyrin repeat and PH domain1)
- Cant1 (calcium activated nucleotidase 1)
- Cbs (cystathionine beta-synthase)
- Ccn2 (cellular communication network factor 2)
- Ccn3 (cellular communication network factor 3)
- Clec11a (C-type lectin domain family 11, member a)
- Col2a1 (collagen, type II, alpha 1)
- Csf1r (colony stimulating factor 1 receptor)
- Ehmt1 (euchromatic histone methyltransferase 1)
- Fgfrl1 (fibroblast growth factor receptor-like 1)
- Fosl2 (fos-like antigen 2)
- Foxn3 (forkhead box N3)
- Ghr (growth hormone receptor)
- Ibsp (integrin binding sialoprotein)
- Ihh (Indian hedgehog)
- Inpp5e (inositol polyphosphate-5-phosphatase E)
- Intu (inturned planar cell polarity protein)
- Kat6b (K(lysine) acetyltransferase 6B)
- Kdm6b (KDM1 lysine (K)-specific demethylase 6B)
- Lasp1 (LIM and SH3 protein 1)
- Mecom (MDS1 and EVI1 complex locus)
- Mettl5 (methyltransferase 5, N6-adenosine)
- Pds5a (PDS5 cohesin associated factor A)
- Pex2 (peroxisomal biogenesis factor 2)
- Pkd1 (polycystin 1, transient receptor potential channel interacting)
- Prickle1 (prickle planar cell polarity protein 1)
- Prkar1a (protein kinase, cAMP dependent regulatory, type I, alpha)
- Sfrp2 (secreted frizzled-related protein 2)
- Sik3 (SIK family kinase 3)
- Slc26a2 (solute carrier family 26 (sulfate transporter), member 2)
- Src (src proto-oncogene, non-receptor tyrosine kinase)
- Stag1 (STAG1 cohesin complex component)
- Tbx15 (T-box 15)
- Tcof1 (treacle ribosome biogenesis factor 1)
- Thra (thyroid hormone receptor alpha)
- Tmem107 (transmembrane protein 107)
- Tmem119 (transmembrane protein 119)
- Tnni2 (troponin I, skeletal, fast 2)
- Trps1 (transcriptional repressor GATA binding 1)
- Zeb1 (zinc finger E-box binding homeobox 1)

Phenotype: delayed bone ossification
late onset of the formation of bone
Identifier: MP:0000060
Parent terms: is a abnormal bone ossification
Child terms with annotated genes: delayed endochondral bone ossification (56); delayed intramembranous bone ossification (29)
